Organism: Saccharomyces cerevisiae
Source: ChIP-Atlas target genes
Method: ChIP-seq peaks within 1 kb of the transcription start site, averaged over public experiments; at most 1,000 genes are listed

Genes ranked by mean peak score (1000):
RAD50, NRD1, SML1, HUG1, CMP2, HTB2, HTB1, HTA2, YTM1, FSF1, YLR406C-A, RPL31B, RPS27A, MMS2, MF(ALPHA)2, RPS29A, RPL41B, TRM11, MSI1, HRP1, RPS24B, TPI1, NTE1, RPS14A, SRF1,
RPS25B, YRA1, YLR161W, YLR159W, YLR156W, RTA1, RPS0A, YER138W-A, MBF1, BUD7, RPL16B, RPL36A, PMP3, RPL30, ZEO1, SHR5, UBA1, TRP3, RPL27A, BBC1, RPL24A, SRL1, ENV9, VPS73, RPL28,
HEM4, CAF20, RPS4B, MNL1, RPL37A, AAR2, PDR5, RPS11A, MOT1, SLM4, ENO2, ENO1, YDR524C-B, SNA2, AGE1, NUP188, CAC2, YLR162W, RRT15, RPS9A, RPS16A, RPL13B, RAD51, PUP3, DMC1,
RPL11A, PRE2, REH1, ALD6, UGO1, RPL27B, YNR077C, DFR1, RPS6B, RPS6A, YOL103W-A, YGR038C-A, RPN4, FMP23, YJR028W, TDH2, RPL42A, YPR158W-A, YOR142W-A, YDR098C-A, YBR012W-A, YLR256W-A, YMR051C, YML045W-A, YGR161C-C,
YER159C-A, YDR316W-A, GPM1, FBA1, GCG1, YPR137C-A, YAR010C, YOR292C, RPS10A, CCW12, ECM15, YDR261C-C, YPL257W-A, YLR157C-A, YER137C-A, YDR365W-A, YGR027W-A, YMR050C, YER160C, YML040W, YLR227W-A, YJR026W, TDH3, YPR158C-C, EMG1,
ADH1, TAH11, SSC1, RPS8B, YME1, RPL42B, EAF3, RPL35A, HIS4, HHT2, HHF2, SYH1, MSD1, YPR158W-B, VMA4, MRS2, MIP1, TOS4, DLD3, RPS23B, NAT3, YPR137C-B, YML045W, YDR316W-B, PGK1,
ADP1, TAD2, KAR2, YLR410W-B, YGR161W-B, YFL002W-A, YDR210W-B, YCL019W, HSC82, YDR261W-A, YJR027W, RGM1, YOR192C-B, MET4, LEU4, ECM33, YLR227W-B, YJL047C-A, UBX6, YDR261C-D, SMK1, NHP6A, VMA6, COX11, RPL40A,
MLP2, YGR117C, RPS23A, PMR1, CUP2, KGD1, GOT1, RPS11B, RPS17B, ADA2, YPL257W-B, YLR157C-B, YER138C, YOL103W-B, YML039W, YLR410W-A, YGR161W-A, YFL002W-B, YCL020W, YDR365W-B, TMC1, RPL35B, RPS26B, YDR034C-D, RPP2A,
RSE1, GSF2, NDJ1, RPL33B, YNL162W-A, UBI4, RUB1, RPS1A, YGR038C-B, YAP1, ERG6, TSA1, AAT2, UTP6, RPS18A, YOR142W-B, YAR1, RPL4A, VTC3, RPL12B, CTF19, TOS2, PET54, YNL054W-A, RPL5,
MRPL28, TIM21, RPL26B, RPL9A, ARL1, ARF2, ARF1, UTR5, MTC7, HYP2, ESF1, ANP1, RPL1B, RPL1A, TEM1, RPS1B, RPL17A, RPL16A, RPA14, CPR1, SPO24, RPL7A, YOL038C-A, RPL6B, VPS71,
RPL36B, RPL18A, AAC3, YGR161C-D, SER3, YDR098C-B, RPS7A, HTA1, YHR173C, YBR012W-B, TIF4631, ACT1, GAG1, RPL32, ROX3, RPL8A, RPS15, CYT1, YBL111C, NOP12, IES6, GLY1, RPS27B, ECM12, TEF2,
TEF1, YDR210W-A, YHL049C, GCD6, YLR159C-A, YLR157C-C, YLR156C-A, YLR154C-H, YAP1801, SOL3, MPC2, RPL14A, ULA1, LSP1, YET3, RPL6A, BDF2, SFT1, AIM11, KIC1, BIG1, HMO1, ARG82, YPT1, RPL26A,
BDF1, YDR194W-A, REF2, MSS116, RPA34, HST3, AHC1, AST2, SAM35, RPL41A, RPS8A, RXT3, RPL31A, YDR262W, MRS4, RSF2, RPL11B, MRP13, YBL071C-B, MRM2, KTI11, SMT3, GNP1, MSB2, YHR218W,
AHA1, RPL19A, NPL3, CYM1, ITR1, YDR034C-C, YER189W, YHR214C-C, YHR214C-B, RPL24B, GCN4, YPR203W, YFL065C, YKL096C-B, CWP2, YPR158C-D, SEC31, ASF2, YOR192C-A, RPL13A, CHS7, SLX8, RPL23B, YGL007C-A, PMA1,
ASN2, NOC4, ASN1, DMO1, JHD2, ATP2, ERD2, YET1, MNR2, RPL2B, TPS2, TPS1, RPS26A, ILV5, ATG33, TSR1, RPS29B, HSP42, RPL17B, ATG27, RPS16B, HNT1, IDH2, YNL190W, SSA1,
EFB1, DAL3, RPL21A, YMR242W-A, RPL20A, SCM3, RPO21, RAD4, YSY6, TOS1, EXO5, YMR001C-A, RPL12A, MIX17, CDC5, AIM34, STP1, YBR196C-B, ERG2, YCL042W, PDI1, GLK1, YJR029W, YGR027W-B, MFA1,
BNA1, UTP25, ICE2, SED1, YGL188C-A, ERG13, SOD1, ADO1, TKL1, RPS22A, RPL39, GND1, YHL050C, YML6, RPS17A, ARF3, TOM40, TUB4, TUB3, TUB2, TUB1, SER1, RPS30B, FYV12, HOR7,
HIM1, RPS5, YML133C, SVL3, MGA2, YGL235W, MTO1, ADE57, YFL064C, MSC3, CPR6, COA4, ENT4, TRS31, RCK2, IRC20, QCR9, HOG1, TRR1, PDR16, YNL054W-B, YEL025C, SFL1, RUP1, RIP1,
VID24, KSP1, CDC48, PDC1, SEC59, RAD52, NDC1, DSK2, BUL1, VHR1, RPL15B, YLR035C-A, YLL066C, UTP20, RPT4, GCD1, ATP1, RIM11, PSO2, CIN4, YNL284C-B, YNL284C-A, RGT1, CCC2, VID22,
STP3, SPL2, YDR042C, UBC5, UBC8, UBC12, UBC11, POR1, RPL2A, GCD11, HSP82, COM2, BMH1, HXK2, PSA1, GAS1, TFA2, RPL4B, PIR1, MIM1, MDM38, LAG2, MAK3, RPN6, PMT1,
YAR009C, RSC4, MRPL13, MEH1, DCD1, HMF1, UBC13, YBR196C-A, RLP24, PAM18, RAD14, PGI1, YFL066C, PNC1, RPL33A, YOR293C-A, ASC1, URN1, PIN3, BPH1, YBL028C, RPL19B, RPL23A, ISU1, YGK3,
RPL25, YLL067C, UBC7, RPL3, MAC1, RTN1, LYS4, UTH1, RHB1, MDM20, BRX1, YIL134C-A, VHS2, FLX1, PCL1, MLH2, RPS24A, UGP1, AIM26, MET17, VMA9, STP22, LDB16, POP1, MVD1,
COQ2, ADE12, YPP1, SNG1, GYP1, YMR247W-A, RKR1, SNQ2, SIS2, AIM29, CMC4, BTN2, ZWF1, YHL015W-A, RPS20, RPL14B, IMD2, GIP3, SFT2, RTG3, YLR415C, VPS36, PUN1, PRE1, UBC9,
SIS1, LST8, YCK1, TOR1, ARP3, GCV1, AMN1, SDS23, OLE1, RPL21B, TRM112, FPK1, ACO2, LSB6, GSH1, YKR041W, CSM2, YKE4, TIM44, FES1, CSG2, TIS11, RKM5, CRM1, YKL068W-A,
YPT31, ITR2, FIR1, HMX1, ENT2, RPS0B, FRE8, MSH4, RPN10, NBL1, AIM46, YIP4, MDS3, YPR204W, GFA1, RPL34A, NUP2, NOP10, PIL1, MRPS18, MCK1, CUE5, PMP2, GTT3, YJL052C-A,
TDH1, SEC61, CSR1, PAC10, ADK1, APA1, TCP1, CCT6, YLR257W, TYE7, IMD3, ATG23, YRM1, SET2, LCB4, FPS1, ERG20, YMR046C, YMR045C, YBL005W-B, YBL005W-A, THR1, MAS2, NVJ2, ASR1,
YIL046W-A, SYG1, PHS1, MET30, MAD1, SSN8, TMA19, QCR7, COP1, SIL1, GAS5, OSH3, FAA4, COA6, PTH1, GPI16, ERG9, HSP150, SEC62, NOG1, ACO1, MIR1, BNA2, ECM3, PRE6,
PAD1, SLM1, MRPL8, LAS21, COA3, PAH1, HOM2, CUP1-2, CUP1-1, YPR202W, PHO85, CAR1, YDR169C-A, STB3, IDH1, HUA1, DAS2, STE23, ECM19, CCW14, HAP4, POP3, NCE103, HTZ1, LOS1,
TYS1, TFG1, YBL055C, TOD6, DLS1, YRB1, NTH1, EFT2, EFT1, CYK3, YDJ1, MTQ1, YDL144C, ROM2, HST2, GAL11, ARC18, UMP1, SWD3, SMY2, PHO84, YHR054C, SPE2, CLN2, BBP1,
EMP24, POC4, KES1, ERG10, QRI5, MSS51, MMF1, VMA3, DNM1, SLA1, PDR3, LDB7, SDH9, NHP6B, YGR079W, TMA46, RIA1, RSM25, LYS12, DIC1, CPP1, MNN2, ORM2, HCH1, RNR1,
UBC1, PEX4, CHO2, YJR146W, YER039C-A, SHM2, SHM1, HVG1, GLN3, SDH7, GRH1, EMI2, YMR262W, TPS3, SHS1, GCS1, SCO1, BGL2, MOR1, KEI1, RPL8B, YDL124W, YCR024C-B, PMP1, YML053C,
SUR7, RIM15, HAC1, YIL108W, TOS3, SEC24, YHR007C-A, RPS14B, STF1, RPP1B, GTR1, FOL2, YPI1, RPN11, TIM23, ACC1, SPT8, PCL7, ERG3, RPS2, MON1, PAR32, MSP1, DLD1, MDM35,
DEF1, SRO9, GFD2, PCL5, YHR050W-A, COX6, YAH1, RPS7B, YND1, GPT2, FMP52, CCP1, GDH2, REX2, CCT4, APA2, LEU9, YDR124W, MLP1, INO2, TKL2, ISU2, HER1, YIP5, AIM14,
RPL43A, PUF2, DPB4, NUD1, NDD1, MUP1, STT3, PIB2, ENT5, YPL199C, RPL7B, NUP1, KTR1, DBF2, YRF1-4, PMI40, SFP1, DUS3, SPO23, ARO4, HHT1, HHF1, BAP3, SNC2, SAC1,
PDR10, DOA1, DPH2, ACP1, RPL10, ARO9, RBD2, MRS3, RPL20B, LAT1, YPS1, ILV3, ESS1, CDC19, AST1, RFT1, PIM1, HAP3, VPS1, PAP1, PRS5, APM4, CGR1, FRS1, LEU2,
GIS2, SRP21, MSS1, MRPL3, NUP192, SWT1, RPS28A, GLN4, SDS22, MDV1, APE1, SWI3, KRE9, SPT23, RAM2, TDA3, COX5A, COG5, SPG5, SGS1, FMP25, CAM1, PSF1, SAM3, SAM2,
SAM1, GIC2, YNL146W, AMK1, PGA3, MFA2, CIT1, LYS9, KIN1, TCB3, PTI1, CIS3, GIS4, SAH1, ERG28, YEL077C, RPS4A, MSN5, YSA1, SUS1, GCV3, FLC1, HOF1, EIS1, YPT52,
TEF4, SDH2, RRP14, PGC1, NQM1, HRR25, CKI1, PEX27, SUI1, SLA2, CWC25, SUI3, TIM9, URA2, YHR020W, DED81, CPP2, TIF2, TIF1, GCN20, YJL118W, PHO86, YOL097W-A, CKA2, YOR192C-C,
RPS19B, YKR005C, PHO8, KRE2, CWC21, YFL068W, YER190C-B, IXR1, YLR179C, RNH201, AAC1, RPL34B, RPN12, RET2, COS5, PLB3, SSO2, ADD37, COX18, SIC1, BOS1, YRR1, DDP1, RPS21B, LCB3,
SOM1, PRB1, OST3, RHO1, YML119W, NDI1, VIR1, HSL7, CKS1, ORM1, ACB1, CYC1, NAR1, LAP3, YCL021W-A, PEX8, SYO1, UPA2, GLC8, YLR326W, YPL257W, RIB1, HEK2, TOM6, IRC23

Factor: SUA7 (transcription factor SUA7)
